positive regulation of lung ciliated cell differentiation
Gallus gallus, Gene Ontology annotations

Any process that activates or increases the frequency, rate or extent of lung ciliated cell differentiation.

Identifier: GO:1901248
Synonyms: up regulation of lung ciliated cell differentiation; up-regulation of lung ciliated cell differentiation; upregulation of lung ciliated cell differentiation
Parent terms: is a positive regulation of epithelial cell differentiation; is a positive regulation of multicellular organismal process; is a regulation of lung ciliated cell differentiation
Regulates: positively regulates lung ciliated cell differentiation
Aspect: biological process
Evidence codes: IEA electronic annotation

Genes annotated directly (3):
- FOXJ1 (forkhead box J1): involved in, IEA
- LOC100859272 (WAP four-disulfide core domain protein 2-like): involved in, IEA
- TP73 (tumor protein p73): involved in, IEA
